Organism: Homo sapiens
Source: Harmonizome dataset DisGeNET Gene-Disease Associations
Set type: disease
Association: gene-disease associations curated from genetic association studies
Measurement: genetic association by data aggregation from genome-wide association and other genetic association studies

Genes (54):
- GLA (galactosidase alpha)
- XYLT2 (xylosyltransferase 2)
- ALPL (alkaline phosphatase, biomineralization associated)
- EDN1 (endothelin 1)
- MYH11 (myosin heavy chain 11)
- ELANE (elastase, neutrophil expressed)
- NPIPA1 (nuclear pore complex interacting protein family member A1)
- CFH (complement factor H)
- VWF (von Willebrand factor)
- ABCA3 (ATP binding cassette subfamily A member 3)
- VKORC1 (vitamin K epoxide reductase complex subunit 1)
- PKD1 (polycystin 1, transient receptor potential channel interacting)
- ENPP1 (ectonucleotide pyrophosphatase/phosphodiesterase 1)
- MMP2 (matrix metallopeptidase 2)
- SELE (selectin E)
- AGT (angiotensinogen)
- LOX (lysyl oxidase)
- ICAM1 (intercellular adhesion molecule 1)
- SYCE1L (synaptonemal complex central element protein 1 like)
- SELL (selectin L)
- PCSK9 (proprotein convertase subtilisin/kexin type 9)
- ABCA12 (ATP binding cassette subfamily A member 12)
- EMD (emerin)
- ANKH (ANKH inorganic pyrophosphate transport regulator)
- ALDH7A1 (aldehyde dehydrogenase 7 family member A1)
- NT5E (5'-nucleotidase ecto)
- ELN (elastin)
- NPIPA2 (nuclear pore complex interacting protein family member A2)
- GGCX (gamma-glutamyl carboxylase)
- APOE (apolipoprotein E)
- NPIPA5 (nuclear pore complex interacting protein family member A5)
- ABCC1 (ATP binding cassette subfamily C member 1 (ABCC1 blood group))
- APRT (adenine phosphoribosyltransferase)
- ABCC6 (ATP binding cassette subfamily C member 6)
- ABCB6 (ATP binding cassette subfamily B member 6 (LAN blood group))
- MMP9 (matrix metallopeptidase 9)
- XYLT1 (xylosyltransferase 1)
- VEGFA (vascular endothelial growth factor A)
- TGFB1 (transforming growth factor beta 1)
- SELP (selectin P)
- HBB (hemoglobin subunit beta)
- MFAP1 (microfibril associated protein 1)
- KLHL1 (kelch like family member 1)
- S100A12 (S100 calcium binding protein A12)
- MGP (matrix Gla protein)
- NPIPB3 (nuclear pore complex interacting protein family member B3)
- SPP1 (secreted phosphoprotein 1)
- ABCA4 (ATP binding cassette subfamily A member 4)
- ABCG2 (ATP binding cassette subfamily G member 2 (JR blood group))
- MMP12 (matrix metallopeptidase 12)
- ABCC2 (ATP binding cassette subfamily C member 2)
- ACTB (actin beta)
- AHSG (alpha 2-HS glycoprotein)
- NPIPB11 (nuclear pore complex interacting protein family member B11)

Gene list: Pseudoxanthoma Elasticum
An autosomal recessive disease characterized by the accumulation of deposits of calcium and other minerals in elastic fibers, which are a component of connective tissue, this can result in changes in the skin, eyes, cardiovascular system and gastrointestinal system. (Human Disease Ontology, DOID_2738)
Link: https://www.disgenet.org/browser/0/1/0/C1835813
